# positive regulation of steroid biosynthetic process (GO:0010893)

Organism: Mus musculus
Source: miEAA, GO Annotations indirect mature

microRNAs (2):
mmu-miR-181a-5p, mmu-miR-17-5p
